regulation of neurotrophin TRK receptor signaling pathway (GO:0051386)
Mus musculus, miEAA, GO Annotations indirect mature

microRNAs (13):
- mmu-miR-149-5p
- mmu-miR-17-5p
- mmu-miR-181a-5p
- mmu-miR-26a-5p
- mmu-miR-297a-5p
- mmu-miR-3058-5p
- mmu-miR-3064-3p
- mmu-miR-324-3p
- mmu-miR-340-5p
- mmu-miR-34b-5p
- mmu-miR-665-3p
- mmu-miR-693-5p
- mmu-miR-7b-5p
